Transcription factor: BIM2 (AT1G69010)
Organism: Arabidopsis thaliana
Source: AGRIS AtRegNet (part 2 of 4)

DAP-seq targets, PMID 27203113, continued:
AT2G36330, AT1G50110, AT2G19460, MYB36, AT3G25700, AT1G11670, AT5G17500, AT5G55125, KIN1, AT5G18430, AT5G28635, AT1G54650, AT3G10890, AT3G59455, MIR404, AT2G01810, AT5G60000, DUO1, ARCK1, ERF12, AT5G14370, AT5G40860, ABCG23, AT3G30410, ROXY2,
AT2G06908, AT1G12050, AT1G06340, AT1G31050, PSAD-1, GH3.3, SIAR1, AT3G60920, AT2G32090, AGL39, NDB3, AT1G22110, AT2G32520, AT1G13840, AT5G35805, AT4G30650, AT5G16200, AT4G03965, AT3G14490, AT4G24652, AT1G70020, MIR824, JAZ1, AT1G17270, AT1G52140,
CAM3, AT5G19440, AT1G18440, MIR845a, AT3G47050, AT1G79780, TIM23-1, AT5G47818, GATA4, AT2G45610, CRK34, AT1G30540, AT1G36975, MGP, UKL2, RKD4, AT5G17080, AT5G54530, AT1G15130, AT5G27010, RPS11-BETA, AT4G27360, HAT2, OHP2, AT4G17585,
AT2G02620, GL22, AT5G59080, AT3G15740, AT5G59400, TKL, MTHSC70-2, AT4G24110, AT5G10070, AT5G25500, AT5G28285, AT3G50150, AT2G04110, AT1G21060, AT3G33131, AT3G55570, GDU3, VSR6, bZIP2, MYB74, emb1067, OTP80, AT1G23390, WRKY8, AT1G19650,
AT1G69890, AT5G04090, CAL, AT1G65720, AT1G02710, AT3G05460, AT3G55605, AT5G08630, AT5G09210, AT5G67640, AT1G01980, AT2G41945, AT3G17740, AT1G22430, p24delta5, AT4G39680, RALF23, AT3G06620, AT5G37490, AT5G17650, SMG7, WRKY70, AT2G14247, NHL2, ATMDAR2,
AT3G49070, LAC17, UMAMIT19, AT4G20350, PRXCA, TIP3;1, CRK41, TLP-3, CPL2, PSF2, AT2G39440, AT2G24545, MLO13, PLP9, AT3G56540, JAR1, AT5G14230, AT5G43040, AT3G13210, AT4G38790, VEL1, AT2G19650, AT1G07870, AT4G39838, AT1G05136,
LBD18, AT1G71170, AT1G49230, ATXRCC1, AT5G09560, SRO5, HB20, AT1G55100, ABCD1, AT3G62330, AT1G62863, MC9, MSL2, AT1G15002, AT3G13560, PUP1, AT2G34030, AT1G13605, TCP12, AT3G11530, GLYI7, ddf2, AT5G64220, AT5G19960, AT3G19615,
CYP705A24, MAPKKK19, AT5G28520, EMB25, FYD, AT5G43140, XTH4, SNG1, AT3G23900, AT4G18320, AT3G58450, MIR861, AT4G29570, AT4G27480, FBS2, AT1G11740, ATCES1, DRIP2, AT2G06002, AT5G24740, PEX13, ABCG31, AT3G24615, GATA2, NUDT16,
RK2, LSF1, ORP4C, GATA5, AT5G07730, ALB3, AT1G28390, AT4G16140, AT5G19480, AT2G47150, PCFS4, AT5G62620, AT2G21380, AT1G09880, AT4G22730, BSK2, AT5G19060, AT5G51250, DEG15, PMEAMT, MEE59, AT4G24610, PDH-E1 ALPHA, AT2G44940, AT3G15010,
AT1G11185, AT3G13910, AT4G30030, AT5G11250, PRT6, ACS7, AT5G47000, CYCD4;1, AT1G14340, AT2G39750, AT2G40350, AT1G61900, AT3G07010, AT4G04750, AT4G38950, AT2G47780, AT1G67105, AT2G18850, FAF2, PGL5, IPT6, AT3G25060, AT5G45120, AT4G12005, SCL3,
AT1G23200, XTH25, AT1G24010, PIP5K9, AT4G08949, AT5G37381, AT1G10400, AAS, ATMAP65-6, AT5G65520, AT3G53830, AT1G57850, AT4G39690, AT4G26880, AT4G25600, AT5G45920, AT2G43590, WLIM2b, AT2G22710, AT5G38200, AT5G60560, AT4G01935, VCS, AT3G23840, AT1G43580,
CDKB1;2, AT4G13445, AT5G45428, FDM1, AT4G13620, AT5G03204, SRF4, AT1G05370, EXPA1, AT1G77655, AT3G25880, AT2G06240, AT4G02317, TRX5, AT3G17410, AT4G12130, AT3G02030, AT2G26120, AT5G57060, ABI4, AT2G01990, HB-3, AT2G25200, AT5G41310, CIPK26,
MIR393b, AT1G67880, GTA2, AT4G29700, AT5G18840, MIND, USPL1, AT3G04600, AT1G67870, MIF3, AT5G51800, AT1G70944, AT3G63340, AT2G45434, AT5G23350, ATX1, AT3G61610, HPT1, IDD7, AT3G43110, AT1G21000, AT3G48760, AT1G77810, AT1G28160, AT3G58020,
AT4G21910, AT3G10350, AT1G30945, AT3G61755, AT1G42130, DEG6, MIF2, NUDT18, NAC023, AT1G30790, AT2G27560, AT5G12300, AT5G14980, AT3G12835, AT5G56820, AT5G63087, ABCI19, AT4G29930, AT3G28295, BGLU46, RAD23B, AT1G64385, AT3G28216, AT5G11620, ABCF1,
AT2G22530, AT2G10670, AT1G61660, AT1G01130, ABO1, AT2G37800, AT5G18940, GRI, AT4G00005, EMB2765, AT3G42980, CPC, AT4G06509, CMPG2, AT1G56060, RAD51C, CYP81F3, AT3G42836, HIP1, A/N-InvF, AT4G01340, AT5G38710, MDP40, AT3G19085, AT5G14240,
AT1G29950, AT2G20780, AT4G36600, HB17, ACA4, AT5G57391, AT1G21975, AT5G07430, AT5G21110, CYP96A13, AT4G09500, ENODL9, AT3G01750, NAC053, AT4G01985, AT1G11320, AT5G35732, AGO2, ESC, SYP131, AT1G48660, AT5G12043, AT2G01440, TTL4, AT1G21540,
SK5, LIS, GALS2, AT1G78910, HUB2, PLP8, BCAT-2, AT1G15530, AT5G18710, AT4G39985, AT2G27700, AT5G58530, ZW9, AT4G14104, BIM2, GAMT2, AT1G26140, AT5G02450, AT1G33600, AT1G31240, AT5G60290, NINJA, TOE2, AT3G27910, AT4G23635,
ARP8, RGP5, CYP86A1, AT3G59190, AT3G15860, AT2G17975, PKS2, AT5G18470, SSL1, AT2G47390, FAC1, AT3G13275, AT5G14130, AT4G32460, AT3G52870, GATA20, AT4G00750, DOGT1, RHA2A, AT1G07850, CSP3, AT5G14011, AT3G59510, ATCTH, AT1G70780,
AT1G67910, ACO2, AT2G11235, ISA3, CAX2, MYBR1, AT5G39240, RABA3, AT1G75180, AT3G42837, AT1G05870, RPS10B, AT1G27710, TRM9, AT2G43270, HSP17.4, AT1G12064, BIOF, AT3G05390, AT4G03380, PAO2, GAMMA-VPE, UMAMIT3, XIJ, RTFL17,
AT2G17110, ER, EXO, iqd21, AT3G24093, AT3G09450, AT2G19980, AT1G14430, AT1G68180, AT5G42950, CNGC9, CYP86C2, AT3G11180, NAC057, PDLP4, AT1G01115, AT4G01780, AT2G43620, AT1G03610, AT5G26960, AT3G59230, AT2G20618, AT4G15955, emb1997, AT1G75210,
AT1G64618, SHB, AT1G53180, G18E, CEL5, NAC066, AT5G56975, CYP81H1, AT4G34480, AT1G56030, PNC2, PSL4, AT2G33650, AT1G75060, UGT85A2, AT4G11170, FBW2, AT2G18193, AT1G22410, NRT1.7, NAC3, AT2G28490, AT2G36854, AT5G48500, AT3G06390,
AT5G38220, AT4G40050, OTP81, AT2G36255, ILA, PHS2, AT5G41450, AT4G36791, APS3, AT1G77940, AT3G57010, AT4G14300, CPUORF7, AT3G27420, KCS20, ABCC14, AT4G25320, AT4G24350, CA1, WAVH1, AT3G50180, YUC6, PSBQ-2, AT4G40011, AT1G80620,
AT2G20619, AT2G26267, AT1G73170, AT2G41312, AT5G45880, AT5G43620, AT1G18773, CRK33, BGAL3, PID2, CAT8, LSU1, ABCG33, AT4G01575, AT4G36050, AT2G06900, PIRL4, HB25, AT3G08640, PARVUS, AT1G77682, STOMAGEN, LOX5, sks16, KCS18,
AT5G61820, MIR319a, PBS2, CER9, SCRL26, AT2G27900, SPDS2, AT4G11400, AT3G52230, AT5G40250, AT5G11080, ANL2, AT2G32430, MES5, RRA1, AT4G35850, AT3G46206, AT4G39550, AGL36, FRD3, AT5G58784, AT5G43710, AT5G40348, AT1G17300, AT2G27580,
CYP707A2, OZS1, AT2G13895, AGP2, VIK, AT5G39580, AT3G15530, AT1G07710, AT1G16650, AT4G17360, HAM4, AT3G21470, AT2G16840, PATL1, CYP97B3, AT3G03040, AT3G13227, LCR80, AT1G18470, ALMT12, AT4G28025, FUT2, AT5G35450, AT5G09370, AT3G44710,
AT5G01881, NMD3, AT1G06890, AT5G43020, PRE5, AT2G38330, AT2G30942, AT5G23212, CYP78A8, HAM3, NP3, AT2G37980, AT5G08240, AGL20, IPMI2, AT4G22180, AT4G17780, AT5G61190, AT3G10310, AT5G22545, TPS03, AT5G44490, AT4G26220, LAX1, AT5G06470,
LOX6, AT5G15220, AT3G27490, MYB51, PYK10, AT1G65920, AT2G14245, AT2G23110, AT1G71150, EMB2804, SPL12, XK-1, AT2G24580, TH7, AT4G05049, AT3G27328, AT5G21970, AT5G06278, YAB3, AT5G38396, AT1G69210, AT5G61550, CNGC3, AT3G21670, TRFL4,
AT1G52210, RAP2.7, AT1G17400, AT3G21570, PAP9, AT1G79150, DWF4, AT4G15040, AT2G34700, AT2G14200, SAL1, SIP4, ARF11, RUS5, MEO, LCR49, AT5G45790, AT4G35670, AT5G37170, ABCE1, PDF1.4, AT1G55546, AT1G56130, AT5G15570, AT2G41800,
LRR XI-23, AT5G20190, AT3G12502, NHX3, PIN7, PDS1, AT4G32375, AT4G15620, AT5G18407, MDA1, AT5G10504, AT3G07030, AT4G26701, QUA1, GATA11, AT2G37050, FKBP53, AT4G07806, AT3G26510, AT3G44100, AT3G29772, RLP35, EIF4B1, AT4G33666, AT5G17590,
EXO70H7, AT2G29170, BBX30, AT3G09500, SBT3.3, AT3G57072, AT1G34020, AT3G20650, AT2G35859, AT5G13970, AT5G13400, AIG2L, AT2G25790, AT3G54440, GA3OX2, MIR395d, PRK5, AT1G75600, NAC089, AT3G21050, AT5G35336, AT3G62160, CRK4, AT3G45755, AGL26,
VAMP714, PnsL1, SNRK2.5, RS41, RPS13A, AT3G22550, AT4G26660, AT5G25265, AT4G13470, AT5G37930, ERCC1, AT4G31100, ALS3, IAR3, BZIP61, AT2G22335, SEP3, CPK6, AT4G00280, AT5G16300, AT1G62290, KAB1, CYP714A2, AT5G25280, HCF243,
WRI1, EP1, RIBA2, AT1G59570, AT2G24160, SPS2F, SPI, AT3G30213, SRO1, AT5G19095, RAB7A, AT4G15700, AT2G44065, ARO2, FRA8, AT5G57310, AT3G03160, AT3G59370, AT2G43580, CYCP1;1, AT5G07310, ATL6, AT4G13860, AT1G24430, J8,
AT1G13190, AT4G17810, IDH-IV, AT1G03070, sks4, AT5G48770, AT5G23235, AT3G15460, AT1G71000, AT2G25720, NUDT21, AT5G23970, AT5G62890, AT5G11090, AT3G04220, EDA8, AT1G32910, SLAH1, OPR1, CYP721A1, RBOHB, AT1G20180, AT4G05430, AT2G41810, LCR55,
AT3G58130, AT5G01480, BZS1, ckl12, AT5G59350, AT1G22490, MES1, ABCI18, CYCD4;2, AT4G15120, AT1G49730, AT4G22233, ABCG18, AT3G14160, ATPP2-B3, AT2G33680, AT4G17010, AT4G01865, EPF1, NIR1, AT5G60160, AT4G39570, AT5G60680, AT4G06508, AT1G59910,
AT4G14548, AT3G05600, WSIP2, AT5G47510, DRIP1, CYP71B29, AT5G53780, UGT72E2, AT1G77932, AT2G17080, AT4G23840, MIR865, AT2G11150, UTR3, ANTR2, AT1G42380, AT5G41710, AT1G80520, AT2G22580, AT3G45095, TSO2, AT5G41900, AT1G61150, RAD23D, AT2G42720,
AT4G29920, GRP16, AT1G72290, AT1G53820, AT1G31380, MBD11, AT5G60615, AT2G34990, AT5G10150, AUD1, AT3G62950, AT5G38000, AT5G35736, AT4G02055, AT2G23200, AT4G16810, AT2G44060, AT3G23085, MPK15, AT3G18950, BZR1, SFR6, AT5G44585, AT4G09940, AT4G15975,
APC3, AT3G52470, AT4G25390, AT3G17130, ASE1, CKX3, AT3G29620, AT2G32970, BOA, GONST4, AT5G28823, NEF1, AT5G11010, AT5G15950, AT1G29320, COPT3, ECP63, AT5G61710, AT1G67310, AT3G14970, AT3G23633, AT5G23100, AT1G73950, AT2G32470, VIT1,
BRS1, AT1G01390, AT5G42960, AT3G45680, AT1G32970, AT2G41250, AT1G30455, AT2G01330, AT5G66940, AT1G55604, AT4G04693, AT2G15340, AT1G29980, PSBY, AT5G04810, PLA2-GAMMA, AT3G10680, SHB1, TPPJ, ARFA1D, UBP22, AT1G77530, AT4G21770, AT5G48430, AT3G17950,
BON3, AT1G23710, MYB19, AT4G12760, AT1G65870, AT1G18720, AT1G69910, COL1, AT2G19150, MYB21, AT4G38900, GAE3, AT3G03170, ETFALPHA, ATBETAFRUCT4, AT2G22905, PUB13, AT3G55910, PRPS20, CYP84A4, AAE7, AT3G61160, JAG, AT1G21490, AT4G14600,
AT5G10350, AT5G52390, RPA70C, PRP40C, RAP2.6, FIB4, TCP11, NIT3, MIR164b, CYP89A5, NCED3, WES1, AT5G05790, AT5G64120, AT3G01450, AT1G60010, AT1G59790, AT2G37820, FLA18, AT5G28237, AT1G04090, AT1G44790, AT4G15470, AT3G46650, UMAMIT8,
AT5G03310, FD4, AT1G80040, AT2G20330, AT2G01580, AT4G04925, APT5, AT4G12690, AT1G20270, DiT1, CER3, AT5G37310, AT1G49990, AT4G18380, AT2G39430, PRK, BBX29, AT1G59860, CIPK1, AT1G62870, AT1G21290, AT1G26100, AT4G37860, NAC012, AT5G03490,
AT1G63040, AT3G11420, EXPA8, ASA1, RIE1, AT4G25870, NAC090, AT4G22066, AT5G38490, AT4G19470, AT4G26770, AT4G21445, AT2G22241, AT3G24640, AT1G68250, AT3G21210, JAZ6, BGLU32, AT1G05030, WRKY62, FAB1C, AT5G43065, AT4G22505, AT3G13180, AT3G25490,
LOG4, P1R3, AT3G52490, AT2G20080, AT3G24216, SCN1, TRM6, AT5G17250, FRS8, AGL55, GPK1, EIF4A-III, APS4, KNAT1, AT5G60190, CYP86A8, GAT1_2.1, SAG29, AT1G76290, AT5G42146, ZF1, AT4G37950, HLL, ELF5A-1, AGL17,
AT2G46100, CYP71A19, AT1G48430, AT2G36970, UMAMIT36, AT5G46270, AT3G43690, AT3G52030, AT5G26160, EMB1793, AT3G20160, RCI2A, CPT, SDR2, AT1G22570, AT3G58520, GPT1, GBF2, AAPT2, 3BETAHSD/D2, AT1G64130, LSH4, AT1G13040, AT2G36571, AT3G18050,
CYSA, AT5G24710, CYP704A1, PRB1, ALAAT2, AT4G17680, AT2G21820, COBL10, AT1G10110, AT5G53144, MIR777, MRLK, SDP1-LIKE, GTR1, TET4, UGT73B4, AT1G15015, AT3G05440, AT5G33434, AT4G30825, AtS40-3, AT3G57590, ERF38, CXE18, AT1G48490,
AT1G79870, AT1G47565, WEB1, AT2G07520, AT1G76954, AT3G20890, CYP98A3, AT4G01335, AT2G38970, AT3G52210, MTO3, AT1G11220, TKI1, AT3G58420, CYP81D6, AT4G02405, PIMT2, AT3G08636, AT1G53540, NST-K1, GBF6, AT1G64600, PP2-B6, AT4G06537, AT1G07985,
AT3G43390, AT1G24320, AT5G19097, AT3G27809, AGL92, SMZ, RABA6a, AT1G34100, AT3G61200, AT2G22180, BXL2, AT3G46810, AT5G41760, AT3G48208, AT2G12083, AT3G26265, AT5G15070, ELI3-1, GCP4, LDL2, TRN1, SKOR, AT5G65590, AT4G19910, OTP70,
ZIP8, AT5G05890, ALL1, NCED6, AT2G39920, AT5G35760, chr31, AT4G02860, ERL1, SAM-2, AT2G06070, AT2G47200, ETFQO, RUG1, AT4G33070, AT1G43575, AT5G21100, LRL2, AT5G45460, AT5G16730, AT1G30515, EXO70H5, IM, AT5G66250, AGL21,
PETC, AT2G28130, A/N-InvC, AT1G06100, AT1G50020, RHS18, UGT75B1, BBX13, AT5G49840, OFP6, AT3G11210, AT3G30712, HK5, JAZ5, AT1G72200, TIR1, ELF4-L1, AT1G79910, AT2G30615, ALD1, LAC5, AT3G21781, DAR3, CYP705A22, EXL4,
TPL, PUB26, AT4G07820, AT4G08090, AT1G10750, dNK, AT2G17010, AT2G35680, AT5G23360, ULP1A, CLS, OCT6, DCL2, NFXL2, GRP2B, AT1G77370, AT4G16640, AT2G42150, RGP2, AT4G00870, AT3G62455, CBF2, UGT85A7, LCR12, RTFL18,
AT5G61360, MYB12, emb2444, RH39, EMB3113, AT5G46820, UBC22, AT2G43890, AT5G59950, SLK3, ATG18G, AT1G09500, AT3G21810, GT18, AT2G01510, AT1G49490, AT4G30780, AT5G13260, EXP3, AT3G18280, FP3, AT3G55230, AT1G55690, AT5G37690, AT5G63500,
KUOX1, IRT1, PGN, AT1G29470, LCR31, AT5G56410, XPO1A, AT5G42223, AT4G33710, OCT5, AT2G43871, AT1G61665, SBT1.3, AT5G43120, FMO GS-OX1, VPS46.2, GLN1;5, PGK1, AT1G52630, AT2G31460, ERF1-2, AT3G60318, AT3G30843, AT3G13500, ARASP,
AT1G30350, AT5G25240, AT4G36750, AT3G46700, AT4G39580, ECI1, AT4G37820, FLC, FBL17, AT4G11290, AT4G31340, AT3G43050, AT5G38680, AT4G01703, AT4G16490, PRF3, AT3G18870, BIM1, AT3G29430, AT3G51450, AT4G34380, NFS1, AT3G49030, AT1G34047, AT1G77660,
AT4G32930, AT1G24485, TSBtype2, CAS1, AT1G05790, VRN5, AT2G27630, AT2G14285, AT1G69480, AT3G24240, MSL5, SGT, ARAD1, TPPG, AT4G14103, AT1G05835, AT2G17930, AT3G49796, AT2G15130, RRP41L, AT4G21323, AT2G03540, AT1G62480, AT1G73660, NAC076,
FTM1, AT1G07210, AT4G21300, XRCC3, AT1G74860, SBH2, AT5G56865, AT1G01570, MYB64, CKI1, AT5G41835, AT3G02840, AFB3, AT1G05805, SCRL27, AT5G16350, AT2G43880, AT4G18440, AT3G14340, AT4G18650, AT5G15260, AT5G08050, AT3G61490, ATX2, AT3G52320,
AT4G04077, GRXS13, AT3G63270, AT3G13130, MES9, AT4G22860, AT5G06700, ACL5, AST91, AT1G60890, HB-1, AT1G03710, AT1G63105, CRK24, AtRZ-1b, AT5G59020, PUP15, GPX5, AT4G18255, HSFB4, AT2G28426, AT3G62245, AT3G47610, AT1G67120, AT1G73930,
MIR779, AT3G48550, SNF7.1, AT5G14280, LPA3, NAC015, GSTU20, TBL10, MS1, AT3G19850, MYB43, CRF10, HA1, AT4G07803, AT1G10880, FSD1, SR34b, CKX7, AT5G11350, AT1G15680, AT5G60700, ULT2, AT1G63835, TPS1, AT1G77600,
AT3G03940, NAC2, LCR25, NRT1:2, AT3G22183, AT4G07742, AT4G08033, HR1, AT1G15840, AT3G23450, ERF1-3, UGT73B5, GNC, AT2G34670, EXPA7, AT1G22350, AT1G53039, AT5G18460, AT4G24730, AT4G32050, DAL1, AT1G07500, AT1G04670, scpl29, MOS11,
AT1G19210, AT1G64460, AT5G64180, AT1G66540, CYCD3;1, ANT1, AT5G45360, AT1G12667, AT5G07135, AT1G22610, SRS6, CYP81D3, TAS3b, MIR319b, CID11, RUS6, AT2G14900, HEMA1, SDS, AT4G11550, AT4G20000, AT2G16980, CYP96A15, AT5G18980, AT1G12423,
ABCI21, PGSIP5, MEF3, AT5G60010, AT1G54670, AT3G24465, RTFL21, AT4G34215, AT1G60020, AT3G08885, AT2G04090, AT2G10510, AT1G44820, AT3G51180, AT5G09755, AT1G17430, PLP1, AT5G14020, AT3G12840, TBL45, AT5G57410, AT1G62075, FER3, HCEF1, CYP86A2,
AT2G29520, WRKY39, SRS5, MSRB9, AT1G64250, AT1G33120, MYB9, AT4G21192, AT4G27595, AT2G31240, AT1G24147, LBD37, AT1G23840, SWA1, WRKY22, MGD2, AT1G24160, AT3G63052, AT1G77480, AT1G20990, AT1G23030, AT1G65130, AT1G80000, AT4G16442, AT1G12190,
NAC101, AT1G08110, AT5G08510, AT1G22060, AT1G28135, AT2G40240, AT1G14630, AT2G21550, NIT4, AT3G01850, AT1G35450, IAR1, SQE2, ATCAD4, GDU4, AT3G56870, ANNAT8, FBA8, AT3G56760, AT1G72030, BGAL9, AT2G44070, AT5G16285, BAG1, AT3G31068,
PIP3, AT1G50450, XPB1, AT3G14205, AT3G60980, AOX1B, AT1G29090, AT4G20840, CYP71A16, FIS2, MTHFR2, AGP19, AT5G57100, DML2, HR4, AT2G18090, AT5G45350, AT1G62490, MNP, GRP7, MTM1, ASG4, AT3G53370, AT4G38060, PLL4,
AT1G56270, AIR12, AT2G16895, AT1G67170, AT4G21920, MCC1, AT5G04010, RAE1, AT4G29200, AT1G13410, KPL, AT5G53480, AT3G46540, GLU2, MLP328, AT3G19480, AT4G13450, PHT1;5, ZIP4, AT3G28865, CDI, AT1G32530, MC1, AT1G59675, PGSIP3,
HWI1, AT1G66500, AT2G34590, AT3G01560, LEA, AT5G10880, AT1G04140, AT3G31425, AT3G59052, FAH1, AT4G33890, AT1G73480, AT4G18530, TCP24, AT1G62310, APK2A, AT1G29000, AT3G18600, AT5G25955, AT3G22540, AT5G56050, AT1G02650, RLP11, bZIP6, NUDT2,
MPK17, YLS9, AT3G53330, AT4G19112, AT2G42760, AT5G45690, AT1G75360, AT5G44417, AT1G04900, AT5G24000, AT3G18360, AT3G56410, AT2G39620, AT5G31807, AT3G36659, AT1G55340, AT3G15130, AT2G18876, AT2G45220, XSP1, AT1G30580, RUXF, AT2G21920, AT4G25250, AT4G21437,
AT2G13542, AT5G18500, TPPE, AT5G41330, S6K2, AT3G28420, AT3G03590, AT1G70380, AT3G45446, HDA08, HYR1, CYCD3;2, AT3G27270, AT3G44060, PSK4, TDR1, AT5G19640, AT2G35840, AT5G05180, SWEET6, AT1G04040, AT1G19000, AT2G37810, EYE, AT5G04830,
AT2G21570, AT2G30560, AT1G38185, SPPL4, PDE337, MGP2, AT1G03990, AT1G11850, AT1G48990, SBP2, AT4G38540, AT4G26630, AT1G55260, ROP1, AT5G03360, TRM23, AT3G07120, HEN2, AT5G48750, ERF13, AT5G11820, SHOT1, AT1G22067, AT5G49100, CHX23,
AT3G42542, AT1G70505, AT1G29680, WRKY47, Fes1B, AT3G12590, bZIP44, AT2G19130, PAA2, AT5G04860, PP2-B11, AT3G07170, AT3G24420, LPR1, PR5K, AT3G11325, AT5G24100, AT1G29730, AT1G60570, GT72B1, LCR19, AT5G52410, AT3G30839, SAP, AT1G26180,
AT2G34820, AT1G66510, AT3G60490, AT2G40910, RKF3, AT1G35560, AT3G25870, AT3G27680, AT1G09195, AT5G42700, AT1G20030, PHT3;1, AT4G05470, BHLH100, SLD1, MIR773a, DIS2, AT5G05200, RBR1, RSZ22a, ARI12, AT4G25930, PLP5, AT2G47660, AT4G12050,
AT2G46940, AT3G27210, BRU6, AT3G03070, AT2G35090, PDX1L4, AT5G42785, CRK, CPNIFS, CYP79B3, AT5G13620, F8H, UNE7, AT1G04320, GPT, AT1G31355, AT3G11600, AT4G33720, OEP6, EMB269, AT3G49630, AtCDC48C, AT1G72020, AT2G30000, ABCG14,
AT3G15548, NACA2, DRG1, CDF2, GLU1, AT1G62770, MENG, AT2G40260, ZAT, AT4G01960, LLG2, AT5G14610, AT3G05675, AT5G17950, AT2G23067, NS1, AT5G03110, AT5G19840, SPL, AT1G45100, CDF3, emb2410, AT3G29175, CP1, NIK2,
AT3G07930, AT3G07820, AT4G16444, AT1G52855, AT5G28620, NGA2, AT3G04270, ARL2, LYM2, AT1G04360, CORI3, AT1G15165, TROL, AT5G05025, SPD1, PGR5, UMAMIT41, AT1G19320, STY2, ECIP1, BPC5, AT1G05135, MIR398c, AT5G44255, AT5G50915,
AT5G23520, AT1G75000, AT4G38495, BG_PPAP, RALFL34, NF-YC11, AT2G18620, AT4G13710, WAG2, AT3G14060, AT3G53010, AT1G66890, AT5G62350, AT1G70280, AT5G44575, AT1G01300, AT5G53135, AT5G35965, AT1G48180, AT1G09870, AOC2, AT3G15930, AGD6, AT5G41100, AT1G14020,
AT3G19560, CYP705A4, MDAR4, SYN3, AT1G13930, AT1G16850, AGL41, RKD5, AT2G36600, AT5G24510, AT1G43897, AT3G60540, MYB114, cdc2cAt, AT3G06895, AT1G78470, WAT1, GAUT7, AT3G11580, GIS2, AT1G13030, EIF2, IAA1, AT1G76250, SFR2,
AT4G11590, AT1G33612, AT3G62570, DMP2, AT3G52100, AT4G38650, AT4G17915, PRK6, GSL05, ILL6, AT5G37870, GYRB1, AT5G43540, PIP5K1, AT1G23170, CSLA01, AT1G07025, AT1G02620, AT4G35160, AT4G31360, AT5G13880, AT1G48890, LCR76, AT5G48310, SOT18,
AFP2, AT1G17340, AT2G37130, PAHX, AT4G39955, AT3G58570, AT3G20975, MES13, AT4G31690, MYB34, HMT3, AT2G48030, AT5G47050, BBX26, AT2G42020, AT4G09630, LEJ2, AT4G01760, AT1G23140, AT1G20370, AT5G58210, AT2G18560, MPK5, AT3G44230, LUH,
AT4G01280, AT1G14910, AT1G53600, AT5G09240, FLA11, EFS, ARAC9, AT1G65170, HMT-1, AT4G22785, AT1G48840, AT1G61353, AT2G10940, AT3G26115, SD1-29, AT4G02120, AT1G60360, RVE1, NAC014, GH9C2, AT5G16040, AT2G10950, AT5G18920, AT5G49960, AT5G12000,
Cand7, IPT3, AT2G17860, DSEL, AT5G11940, AT3G62220, AT3G19620, ERS1, AT5G37340, ERF10, AT3G10720, AT3G52480, AT3G19890, VND7, TET2, AT5G59230, AT3G04920, PCC1, AT5G28667, AT4G40000, GH9C3, NAC049, NUDT20, AT3G13590, AT5G46870,
CSLA02, AT1G29830, AT1G41760, AT3G56680, NRB4, FUT9, PCK1, AT3G11673, AT5G41020, AT5G44050, GulLO5, AT4G14315, AT4G18310, SUVH7, ILL5, AT3G43710, PATL2, AT2G20562, AT2G31920, AT2G46520, JAL33, SYP31, CIP111, AT5G06990, AT1G13340,
IAMT1, AT2G26440, AT4G22820, AT2G07210, AT1G77520, CYP90D1, AT2G21040, AT5G50100, AT3G17120, AT2G16990, AT3G44784, AT4G16270, MAPKKK15, AT1G14650, TTL2, AT1G23770, AT5G58660, AT5G26233, AT5G37460, GIK, AT1G34630, Tudor1, AT2G03490, PAP20, DIR6,
GLX2-5, AT1G52450, AT5G13100, AT5G34839, MET18, TADA, DELTA-TIP, AT1G54120, AT3G19100, AT3G62650, RBP47B, AT5G65910, AT1G71060, AT3G50800, TRFL1, AT1G64310, AT3G10020, AT4G23500, AT1G26490, AT1G17345, AT1G16360, AN, AT5G48650, AT5G45116, AT1G06000,
TCP4, AT1G43630, AT2G36690, HIS1-3, FDH, HKL3, ATG18C, AT5G53880, AT2G04680, AT5G08139, AT2G22750, MBR1, AT1G47395, MEE11, AT4G01860, APX1, PAL4, AT2G27680, AT4G01380, AT1G59630, AT2G12950, AT2G20470, AT5G07571, AT3G18777, AT4G30990,
AT1G29357, HK2, CAC3, EMB2785, CAD5, AT3G11370, QUA3, MAKR3, AT1G12380, AT2G18196, AT1G59850, AT3G15330, AT4G22630, AT2G12470, AT5G24600, AT5G35331, AT5G48655, AT1G19530, AT5G24220, AT5G57747, AT5G26600, RABG1, AtCDC48B, CXE12, AT1G42490,
JAL34, AT3G43270, NAC045, AT4G28790, AT1G22600, AT5G10990, ARI1, LAC13, HA11, AT2G44420, AT1G76878, AT1G30180, FY, AT4G26060, AT5G19100, GolS2, AT5G55860, Cpn60beta3, AT2G22900, SESA2, HPA1, AT5G48900, AT2G21180, MEB2, ASML2,
AT4G09432, AT3G33181, AT1G66045, AT1G27990, AT3G45253, GSL10, AT2G28220, AT3G19870, emb2386, AT3G50651, AT3G14480, AT1G71970, AT1G63860, CYP76C2, AT4G38225, AT5G07685, AT3G57800, UGT85A5, CHLI1, AT5G67411, NTT, AT1G72270, PEP, AT5G37210, AT1G33607,
PLC1, AT4G33290, MEE3, AT3G54400, LAF1, FLA2, AT2G26720, ATL8, ULT1, AVP1, AT2G04400, RBL3, AT2G34655, AT3G12385, AT2G44660, AT5G57790, AT2G39860, AT5G37160, AT2G29160, AT1G49980, VPS60.2, PEN2, AT5G12850, POLGAMMA2, AT1G71110,
AT5G36200, AT2G13550, AT1G69420, GPS1, CRR28, AT5G06560, HDG4, AT2G36280, LCR68, AT5G13660, AT1G71520, NdhL, AT2G17740, TET14, RABE1b, MAF3, ABCG1, AT1G52800, AT5G13140, PGSIP7, AT3G53080, APL4, AT3G47080, SWI1, AT2G32170,
KTF1, RRC1, AT5G28642, AT2G38070, AT1G67340, AT5G62865, AT4G09644, AGO10, TT7, AT3G20870, GLK2, AT2G18115, PEX11B, AT5G23340, APS1, AT5G22050, GATA12, AT5G27895, CYP76C4, EXO70E1, AT4G36790, EXL6, TTL3, SCPL7, AT2G45040,
AT5G14900, BBX31, AT5G14710, AT5G19740, AT3G26530, AT5G38383, AT1G55140, AT5G29890, AT4G01245, RGP1, AT5G15265, VCL1, MEF29, AT1G22270, AT1G75295, AT3G26511, ADNT1, cwINV4, AT3G60966, AT1G70150, AT2G32030, AT2G36210, AT4G22460, ARFA1F, MAKR1,
MIR172c, AT4G28564, AT3G55590, AT4G20040, AT5G01715, NUC, NAT7, AT1G21440, AT2G24480, AT5G49280, AT1G65010, UGT71B8, EXT4, AT3G25810, AT5G04760, ACD1-LIKE, NDPK3, MYB55, AT3G15870, CRN, AT5G03610, UGT84B2, AT3G25716, KCS5, RFR1,
AT1G72070, AT5G23370, UMAMIT11, AT1G52470, AT5G51890, AT5G18650, PDCB4, AT5G57625, AT2G16367, AT3G61810, LYK4, AT5G43745, MOS1, VAD1, AT2G36770, AT1G13370, AT3G23850, PME61, NAS4, TOPP3, MDAR1, AT2G40230, AT5G14820, AT3G28200, AT3G25670,
AT2G47500, MGL, EXPA15, AT1G07860, ETC1, AT4G13130, AT1G23130, AT3G06780, AT3G16230, AT1G11550, AT1G03730, AT3G46920, HCF106, AT1G65230, GSTF6, AT3G26760, AT1G18265, POR C, XBCP3, AT1G72950, FBS1, AT5G53820, AT5G67200, AT1G78040, CBP60G,
BBX17, NHD1, PI4K GAMMA 1, AT5G40910, AT5G47690, CSLD2, UF3GT, AT5G09513, AT3G60328, AT1G05650, AT4G07812, AT3G62940, MES10, AT1G76600, AT5G41870, SYNC3, AT5G11000, AT1G01630, AT2G26380, AT1G11620, ERF8, PSY1, AT2G27980, BAG3, XRCC2,
LHCA1, AT3G52990, AT5G01570, AT2G25120, AT1G26950, HIPP25, AT1G56100, MAP70-4, GRX480, AT1G01260, AT2G04039, AT2G46308, PPC3, HD1, AT5G38780, YSL5, AT1G10990, AT3G09060, IIL1, SLOMO, CNGC5, GSTT1, AT3G11770, SUVH6, AT3G42645,
AT1G30820, G3Pp3, AT3G29037, NEET, AT1G21475, AT1G22180, SIP2, AT5G61345, AT4G02940, IMK2, KNAT5, AT5G26617, AT3G60897, PHOS32, AT5G60963, AT5G59130, AT1G59740, AT1G14225, AT5G56200, AT1G75960, ABCB19, ALPHA-VPE, AT3G57890, AT1G61190, BGLU43,
AT1G21330, LTP4, TOM3, AT1G12250, MC2, TCP2, AT5G43100, SQE3, DRT100, AT1G62950, AT1G67455, CSA1, AT5G07080, AT4G07840, AT5G43196, GT13, AT5G59000, SUC1, AT4G15270, CYP78A9, STP6, ABCG11, AT5G05657, OSM34, UMAMIT33,
AT2G17705, AT4G37170, AT4G25780, AT3G14520, AT4G02541, AT2G40860, AT3G51580, AT3G03320, AT4G16060, AT1G47370, PHYD, AT1G70870, AT5G33365, AT5G33533, AT5G16170, CDC20.1, AT2G44390, AT1G15125, RS2Z32, HSD5, SMAP2, GLX1, AT1G76380, AT4G13505, HB31,
UPL4, HB40, AT2G36916, AT3G03140, AT3G49220, AT1G56680, AT3G02330, AT5G02640, AT5G47980, MYBL2, CYTC-1, QKY, ALA2, DRP4B, AT1G62880, AT4G29103, ECT7, AT3G61420, AT2G43480, AT1G78265, AT2G33320, AT4G01350, NRPE7, AT1G22870, AT1G14950,
PHT1;7, AT1G01471, AT5G28765, CLC2, ATAF2, AT4G30460, AT3G47330, AT1G02190, AT5G16520, ChiC, AT1G71180, LPPgamma, AT1G42710, AT1G16560, RGF6, AT5G02070, AT1G55535, AT1G20130, AT5G45660, AT1G33020, AT3G26110, AT5G19473, AT3G27416, AT4G23915, AT5G47400,
AT1G25300, AT5G40920, AT4G05460, AT5G52070, AT4G31080, AT3G55160, BPEp, AHL22, AT3G20370, IKU1, CESA1, APY2, OCT2, AT3G54940, LARP6b, AT2G06880, AT5G17040, MSL6, CR4, ALE1, PTAC17, AT4G26675, AAH, AT3G17770, AT1G22470
